Set: SMAD2 human tf ARCHS4 coexpression
Species: Homo sapiens
Database: Enrichr library ARCHS4 TFs Coexp
Set type: genes whose expression correlates most with the named gene across public RNA-seq samples
Resource: http://amp.pharm.mssm.edu/archs4

Genes (299):
AAK1, ABCA9, ABCC9, AC008072.1, AC073065.3, ACBD7, ACOT11, ADAM32, ADAMTS4, ADAMTSL3, AFG2A, AGO3, AKR1B15, AL023806.1, ALG11, ANKLE2, ANKRD36BP2, AP002962.1, AP005901.1, AP4S1, APOL4, ARHGAP28, ARID1B, ASB3, ASPA,
ASTN2, ATP10B, ATP9B, ATXN3, B4GALNT2, BAG4, BLOC1S6, BTBD9, C12orf76, C15orf40, C2CD3, C2orf81, C4orf36, C5AR2, C6orf62, CA5A, CA5B, CACNA1A, CCDC122, CCDC125, CCDC144A, CCDC169, CCDC30, CDKL5, CECR7,
CFAP54, CFAP69, CFLAR, CHST12, CLN5, CNKSR3, CNTNAP3B, CRYBB2P1, CTD-2311M21.2, CYB5R4, CYB5R5, CYP46A1, CYSLTR1, DDHD1, DELEC1, DMAC2L, DNAJC10, DNM1P51, DOCK7, DYNAP, EFCAB11, EFCAB12, EIF4E, EPB41L4A, EPPIN,
ERVW-1, EXOSC6, FAM221A, FAM228B, FAM241A, FBXL20, FBXO15, FGF13, FOXL2NB, FRK, FSIP2, FTO, GABPB2, GADL1, GALR1, GEMIN6, GK5, GLIPR1L2, GOLGA2P5, GOSR1, GPR137C, GS1-466O4.2, GSTO2, GTF2IRD2, HELB,
HERC2P5, HERC2P8, HERC4, HLA-DQA1, HLA-L, HNRNPA1P54, HOOK3, HTN1, HTRA4, HYKK, IBA57, IGFL4, INO80C, INTS6, INTU, KAT7, KCNB1, KCNE4, KCNK6, KCNV1, KIAA1328, KIAA2012, KIN, KIR3DX1, KLF8,
KLHL33, KYNU, L2HGDH, LCLAT1, LDHAL6CP, LHFPL5, LINC02898, LPP, LRRC57, MAPKAPK5, MBD5, MCF2L2, MDM4, METTL21A, METTL2B, MGA, MGAT4C, MIPOL1, MMS22L, MORC4, MORN3, MPLKIP, MPV17L, MTRFR, MYLK3,
N4BP2L2, NEDD4, NEK5, NMNAT1, NOL9, NOPCHAP1, NPAP1, NPFFR1, NXNL2, ODF2L, OLA1P3, OPA3, OPHN1, OR11A1, ORC4, ORC6, PARP15, PCDHA4, PCDHGA6, PCSK7, PDE12, PEAK1, PEX26, PGBD4, PHACTR2,
PKD1L2, PLEKHA5, POLR2J3, POU5F2, PPP1CB, PRDM5, PTH2R, PUS7L, RAD51D, RASEF, RASGRP3, RBBP4, REV3L, REXO1L1P, RGPD5, RNF115, RP11-10O17.1, RP11-124L9.2, RP11-153I24.5, RP11-153M7.3, RP11-252A24.2, RP11-307A17.2, RP11-386I23.1, RP11-453N18.1, RP11-455G16.1,
RP11-484L7.2, RP11-536C10.3, RP11-749H20.3, RP11-77H9.1, RP5-1000K24.2, RPAP2, RPS4XP5, RPS6KA5, RTEL1P1, SBF2, SENP7, SFT2D2, SFXN2, SHISA9, SKIL, SLC14A2, SLC25A16, SLC35A3, SLC35E3, SLC60A2, SLFN12L, SMG1, SPACA6, SPATA6L, SPRYD4,
SPTLC3, SRD5A1, STK33, STRN3, SULT1B1, SZT2, TBC1D8B, TBL1XR1, TCAF2, TCEANC2, TEX9, TFPI, TIGD1, TLCD2, TMEM116, TMEM182, TMEM192, TMEM212, TMEM33, TMEM41B, TMEM45A, TOGARAM2, TOR1AIP2, TPH2, TRAPPC3L,
TRIM72, TSLIG3C, TTC34, TTC39B, TTC7B, UGGT2, USP8, VPS13B, WDPCP, WHAMMP3, WTIP, XKR9, XPNPEP3, XRCC2, YIPF4, ZBTB20, ZBTB25, ZBTB37, ZBTB8A, ZBTB8B, ZC3H11D, ZKSCAN3, ZNF121, ZNF124, ZNF141,
ZNF26, ZNF264, ZNF268, ZNF280D, ZNF37A, ZNF37BP, ZNF445, ZNF471, ZNF506, ZNF554, ZNF556, ZNF562, ZNF587, ZNF621, ZNF670-ZNF695, ZNF70, ZNF766, ZNF780A, ZNF788P, ZNF793, ZNF8, ZNF814, ZNF850, ZNF891
